PMC3184096-pone.0024950.s005.xls-down-reg miRNA Up-Reg mRNA-Supplementary Table S5b Lists Of Genes Associated With Up-Regulated mRNAs Down-Regulated miRNAs
Homo sapiens, Enrichr library Rummagene signatures

Study: PMC3184096
Set type: gene sets mined from supplementary tables of open-access papers
Resource: https://rummagene.com/

Labelled up (56):
ADTRP, ALDH1A1, BDH2, BRME1, CHRNA1, CLDN12, CLIC3, CNTFR, CSTA, ENKUR, FOS, FSCN1, GABRA2, GARIN2, GPR88, HAVCR2, HOXD10, HPSE2, HSPH1, IL24, KCNJ8, KLF7, KRT19, KRT27, KSR1,
L3MBTL4, LPL, MAP2, MICOS10-NBL1, MYBPC1, MYO16, NAV3, NBL1, NKX2-1, PDE4B, PFKFB4, PITPNC1, PLA2G12B, PNCK, PTH2R, RASAL2, RHOJ, RLN1, RLN2, SEMA7A, SEPTIN1, SFXN3, SHC4, ST3GAL4, TLR2,
TMEM132B, USP2, VEGFA, VIM, VWF, ZNF385B
